Relations of Homo sapiens OSGIN1 in MSigDB transcription factor motif sets, through Pathway Commons

OSGIN1 has its expression controlled by ESR1; ESRRA.